Transcription factor: CARF (calcium responsive transcription factor)
Species: Homo sapiens
Database: ChEA3 tissue library, circulatory
Content: genes co-expressed with the factor in samples of this tissue

Co-expressed genes (300):
ZNF891, FBXL20, MDM4, ZNF224, ALG10B, EPS15, ZNF493, MTX3, TMEM106B, ZNF780B, ZNF546, ZNF568, ABRAXAS1, ZNF780A, PIAS2, TNRC6B, PTBP2, SLC35A3, HACE1, ZNF37BP, CA5B, ASB3, THAP6, TTC39B, RUFY2,
ATXN3, HLA-DQA1, ZNF660, POLI, NHLRC3, ASPA, ZBTB20, TRMT9B, STXBP4, PTEN, SCAI, AMY2B, TCEANC2, ZNF234, KRABD5, GANC, ARIH1, DMAC2L, TOGARAM2, INPP5B, RP11-307A17.2, PPM1A, KLHDC1, PIK3C3, THAP5,
ZNF383, FBXL4, ZBTB37, DPH6, RC3H1, SCAND2P, NCOA1, ZNF717, EFCAB6, ZNF621, ZNF829, CROCCP3, SMAD4, ZNF540, ZNF652, GPLD1, ZC3H6, GTF2IRD2, FAM227A, ZNF844, PHC3, GK5, MCF2L2, DBT, PLEKHA5,
UBN2, RBM12B, TCEANC, SUZ12P1, ZBTB25, N4BP2L2, ZNF527, ZNF566, KANSL1L, S100PBP, ZNF674, CATSPER2, BICRAL, TRIM38, SSBP2, GABPB2, RAB11FIP2, ZNF382, PGBD4, CSMD3, LYRM7, DCAF16, SLC35E3, CCDC30, CCDC171,
TMEM168, MYO9A, ZNF506, KCNV1, EIF4E3, FOXL2NB, INO80D, METTL21A, GTPBP10, SMAD2, POLK, NAPB, ZNF626, MMS22L, ZNF529, ZNF548, MBD5, KIAA0825, ZNF667, ZFAND4, CTD-2311M21.2, NPHP3, WFDC1, RO60, GDAP2,
KIR3DX1, EFHC1, CYP4V2, RP11-1023L17.1, ARL17B, ZDHHC15, AGO3, RP11-504P24.3, AP4S1, BMS1P1, EYS, ZNF280D, USF3, LCLAT1, GLB1L3, PDE6A, ZNF345, CNTLN, BRWD1, NCOA2, RP11-33B1.1, RNASEH2B, PYGO1, SEPTIN14, CASD1,
TRIM13, ZNF788P, ZNF440, DNAL1, TBL1XR1, ZNF431, ANGEL2, PFN1P2, ZNF91, ZDHHC17, MGAT4C, WDR31, CTCFL, OPRD1, GPR155, FAM221A, LRRC37BP1, ZNF264, DCUN1D1, NPFFR1, KLHL33, RP11-386I23.1, ZBTB44, MRPL42, SAG,
MBTD1, ZFP82, CTD-2245F17.3, ZNF439, SEC14L5, CYP3A5, ZNF611, RP11-455G16.1, ZNF37A, CEP57L1, PAPOLG, SAR1B, PLA2G12A, NANOG, EPM2AIP1, TLK1, CDKL5, TFDP2, ATP1B2, UBE3D, MKLN1, HSPBAP1, ADCY2, ZNF273, DLEU1,
LHFPL5, LRIG2, ZNF793, CA5A, SYT15, ZNF605, ZNF713, PRDM7, HELB, AL023806.1, ZNF665, ZNF826P, TMEM67, QTMAN, GPALPP1, RP11-10O17.1, MINDY2, RPS6KA5, POU5F2, PUS7L, ZNF562, TAS2R30, TDRD3, NHLRC2, DDHD1,
ADGRF1, CLN5, PCMTD2, SERINC5, FBXO24, GOLM2, KLF8, KANSL1, ZNF426, ETNK1, B3GAT1, SRGAP3, CD38, SLC27A5, ZNF233, SLC25A16, CCDC7, SLC30A2, UBE2W, C4BPB, DPY19L1P1, TBC1D32, STK3, SHPRH, MAGI2,
PTGR2, ZFP14, TLCD2, DUSP19, MLH3, PATL2, CTC-281F24.3, SPATA6L, RP11-111M22.2, ZNF680, RP11-226E21.4, BBIP1, CNOT2, POLR1HASP, ZNF445, N4BP2, FMR1, FBXL17, CNTNAP2, DENND6A, SPEF2, SPATA6, PIAS1, GOLGA8N, TMEM116,
ZNF773, FSD2, WHAMMP3, C5AR2, STARD9, SRGAP1, SFXN2, ASCC1, CD302, LRRC74B, WNT2B, IYD, NEK1, COL10A1, SHISAL2A, CCDC122, TRAPPC3L, RPAP2, ANKRD20A19P, RUFY3, RSKR, ZKSCAN3, NUBPL, PURA, RGMA
